luteinizing hormone receptor activity
Mus musculus, Gene Ontology annotations

Combining with luteinizing hormone (also called lutropin) to initiate a change in cell activity.

Identifier: GO:0004964
Synonyms: LH receptor; LHR; lutropin receptor
Parent terms: is a G protein-coupled receptor activity; is a protein-hormone receptor activity
Aspect: molecular function
Evidence codes: IBA biological aspect of ancestor; IEA electronic annotation; ISO sequence orthology; ISS sequence or structural similarity; TAS traceable author statement

Genes annotated directly (1):
- Lhcgr (luteinizing hormone/choriogonadotropin receptor): enables, TAS PMID:1311310; IEA; ISS; IBA; 1 more
